larval subesophageal CCAP neuron
Drosophila melanogaster, Alliance of Genome Resources curated wild-type expression

Larval neuron that expresses CCAP (Crustacean cardioactive peptide) (FBgn0039007) and whose soma is located in the subesophageal ganglion. There are three neurons in each hemisphere, one in each neuromere, aligned from anterior to posterior.

Identifier: FBbt:00111326
Synonyms: IN SOG
Parent terms: is a gnathal ganglion neuron; is a larval CNS neuron; is a larval CCAP neuron

Genes expressed here (1):
- CCAP (Crustacean cardioactive peptide): (P-stage, in situ reporter) PMID:23914156; (third instar larval stage, in situ reporter) PMID:23914156
